Disease: hypokalemic periodic paralysis
Species: Saccharomyces cerevisiae S288C
Database: Alliance of Genome Resources disease annotations
Description: An autosomal dominant familial disorder characterized by recurrent episodes of skeletal muscle weakness associated with falls in serum potassium levels. The condition usually presents in the first or second decade of life with attacks of trunk and leg paresis during sleep or shortly after awakening. Symptoms may persist for hours to days and generally are precipitated by exercise or a meal high in carbohydrates. (Adams et al., Principles of Neurology, 6th ed, p1483)
Identifier: DOID:14452
Synonyms: familial hypokalemic periodic paralysis; familial periodic paralysis; HOKPP; HYPOKPP; HYPOPP; Periodic Paralysis- Hypokalemics
Parent terms: is a familial periodic paralysis
Evidence codes: IEA electronic annotation

Associated genes (2):
- TUB2 (beta-tubulin): implicated via orthology, IEA based on mec-7 (Cel)
- CCH1 (calcium channel protein CCH1): implicated via orthology, IEA based on CACNA1S (Hsa), Cacna1s (Mmu), SCN4A (Hsa), Scn4a (Mmu)
